# gonadal disease

Organism: Danio rerio
Source: Alliance of Genome Resources disease annotations
Further genes annotated only to more specific terms: 692
Evidence codes: IEA electronic annotation

An endocrine system disease that is located in the gonads.

Associated genes (2):
- lgr4 (leucine rich repeat containing G protein-coupled receptor 4): implicated via orthology, IEA based on LGR4 (Hsa)
- lhcgr (luteinizing hormone/choriogonadotropin receptor): implicated via orthology, IEA based on LHCGR (Hsa)

Identifier: DOID:2277
Synonyms: gonadal disorder; gonadal disorders
Parent terms: is a endocrine system disease
Child terms with annotated genes: ovarian disease (495); disorder of sexual development (125); hypogonadism (111); testicular disease (140); Precocious Puberty (6)
